Curated Gene Ontology annotations of one organism
Evidence codes: IDA direct assay

cellobiose dehydrogenase (acceptor) activity (molecular function, GO:0047735)
- cdhIIB (Glucose-methanol-choline oxidoreductase N-terminal domain-containing protein): enables, IDA PMID:21216904

Organism: Thermothelomyces fergusii
